pancreatic islet mantle
Mus musculus, Alliance of Genome Resources curated wild-type expression

Identifier: EMAPA:35654
Parent terms: part of islets of Langerhans
Aspect: anatomical structure

Genes expressed here (5):
- Adam10 (a disintegrin and metallopeptidase domain 10): (TS27, immunohistochemistry) PMID:15739225
- Adam17 (a disintegrin and metallopeptidase domain 17): (TS27, immunohistochemistry) PMID:15739225
- Adam9 (ADAM metallopeptidase domain 9): (TS27, immunohistochemistry) PMID:15739225
- Gcg (glucagon): (TS28, immunohistochemistry) PMID:10825208
- Reg3d (regenerating islet-derived 3 delta): (TS28, immunohistochemistry) PMID:18192873
